Organism: Gallus gallus
Source: Gene Ontology annotations
Aspect: biological process
Evidence codes: IEA electronic annotation; ISS sequence or structural similarity

Genes annotated directly (1):
- ALPL (alkaline phosphatase, biomineralization associated): involved in, IEA; ISS

Genes annotated directly: involved in, IEA (42):
- HADH (hydroxyacyl-CoA dehydrogenase)
- PEMT (phosphatidylethanolamine N-methyltransferase)
- A0A8V0YDX3
- IRF4 (interferon regulatory factor 4)
- FFAR4 (free fatty acid receptor 4)
- FABP4 (fatty acid binding protein 4)
- HCRT (hypocretin neuropeptide precursor)
- PPARGC1B (PPARG coactivator 1 beta)
- PRLR (prolactin receptor)
- OMA1 (OMA1 zinc metallopeptidase)
- OGT (O-linked N-acetylglucosamine (GlcNAc) transferase)
- CMKLR1 (chemerin chemokine-like receptor 1)
- KDM3A (lysine demethylase 3A)
- ADRB1 (adrenoceptor beta 1)
- LEPR (leptin receptor)
- CEBPB (CCAAT/enhancer binding protein beta)
- CAV1 (caveolin 1)
- CD36 (CD36 molecule)
- DBH (dopamine beta-hydroxylase)
- PHOX2B (paired like homeobox 2b)
- TRPV2 (transient receptor potential cation channel subfamily V member 2)
- DECR1 (2,4-dienoyl-CoA reductase 1, mitochondrial)
- CPT2 (carnitine palmitoyltransferase 2)
- ZNF516 (zinc finger protein 516)
- KSR2 (kinase suppressor of ras 2)
- TSHR (thyroid stimulating hormone receptor)
- MFN2 (mitofusin 2)
- STAT6 (signal transducer and activator of transcription 6)
- EBF2 (EBF transcription factor 2)
- HDAC3 (histone deacetylase 3)
- JAK2 (Janus kinase 2)
- GHRL (ghrelin/obestatin prepropeptide)
- PLACL2 (PLAC8 like 2)
- ESRRG (estrogen related receptor gamma)
- KDM1A (lysine demethylase 1A)
- OXTR (oxytocin receptor)
- DYNC1H1 (dynein cytoplasmic 1 heavy chain 1)
- LOC107049895 (LETM1 domain-containing protein 1-like)
- GRB10 (growth factor receptor bound protein 10)
- ZBTB7B (zinc finger and BTB domain containing 7B)
- HSF1 (heat shock transcription factor 1)
- APPL2 (adaptor protein, phosphotyrosine interacting with PH domain and leucine zipper 2)

GO term: positive regulation of cold-induced thermogenesis
Any process that activates or increases the frequency, rate or extent of cold-induced thermogenesis.
Identifier: GO:0120162
Parent terms: is a positive regulation of multicellular organismal process; is a regulation of cold-induced thermogenesis
Regulates: positively regulates cold-induced thermogenesis
